Gene list: GBF1
Species: Homo sapiens
Database: Enrichr library BioPlex 2017
Set type: proteins that physically interact with the named protein or belong to its complex
Resource: http://bioplex.hms.harvard.edu/

Genes (10):
- CHRM3 (cholinergic receptor muscarinic 3)
- DLK2 (delta like non-canonical Notch ligand 2)
- EPHA1 (EPH receptor A1)
- GML (glycosylphosphatidylinositol anchored molecule like)
- LYPD3 (LY6/PLAUR domain containing 3)
- MILR1 (mast cell immunoglobulin like receptor 1)
- NPY2R (neuropeptide Y receptor Y2)
- PACC1 (proton activated chloride channel 1)
- PNKD (PNKD metallo-beta-lactamase domain containing)
- SPACA1 (sperm acrosome associated 1)
